Organism: Danio rerio
Source: FishEnrichr library GO Biological Process GeneRIF Predicted zscore
Set type: genes predicted for the term from their co-expression with genes already linked to it

Genes (110):
- ackr3b (atypical chemokine receptor 3b)
- actn2b (actinin, alpha 2b)
- acvrl1 (activin A receptor like type 1)
- adgra2 (adhesion G protein-coupled receptor A2)
- ahr2 (aryl hydrocarbon receptor 2)
- amotl2a (angiomotin like 2a)
- aqp8a.1 (aquaporin 8a, tandem duplicate 1)
- bmp10 (bone morphogenetic protein 10)
- cav1 (caveolin 1)
- ccdc80 (coiled-coil domain containing 80)
- cdh2 (cadherin 2, type 1, N-cadherin (neuronal))
- cdh5 (cadherin 5)
- creb3l2 (cAMP responsive element binding protein 3 like 2)
- crip2 (cysteine rich protein 2)
- dll4 (delta like canonical Notch ligand 4)
- dtnba (dystrobrevin, beta a)
- dusp6 (dual specificity phosphatase 6)
- ednraa (endothelin receptor type Aa)
- efnb2b (ephrin B2b)
- egfl7 (EGF like domain multiple 7)
- ehd1b (EH domain containing 1b)
- eng (endoglin)
- epas1b (endothelial PAS domain protein 1b)
- ephb4b (eph receptor B4b)
- erg (ETS transcription factor ERG)
- esama (endothelial cell adhesion molecule a)
- fermt2 (FERM domain containing kindlin 2)
- flt1 (fms related receptor tyrosine kinase 1)
- flt4 (fms related receptor tyrosine kinase 4)
- fosl2 (FOS like 2, AP-1 transcription factor subunit)
- foxc1a (forkhead box C1a)
- foxc1b (forkhead box C1b)
- frem1b (Fras1 related extracellular matrix 1b)
- fzd2 (frizzled class receptor 2)
- gadd45ab (growth arrest and DNA damage inducible alpha b)
- gas6 (growth arrest specific 6)
- gata4 (GATA binding protein 4)
- gata5 (GATA binding protein 5)
- gata6 (GATA binding protein 6)
- gna12a (G protein subunit alpha 12a)
- heg1 (heart development protein with EGF like domains 1)
- hspb11 (heat shock protein, alpha-crystallin-related, b11)
- hspb7 (heat shock protein family B (small) member 7)
- hspg2 (heparan sulfate proteoglycan 2)
- igf2b (insulin like growth factor 2b)
- il4r.1 (interleukin 4 receptor, tandem duplicate 1)
- il6st (interleukin 6 cytokine family signal transduce)
- inppl1a (inositol polyphosphate phosphatase like 1a)
- itga5 (integrin subunit alpha 5)
- itgb1a (integrin subunit beta 1a)
- jam3b (junctional adhesion molecule 3b)
- jdp2b (Jun dimerization protein 2b)
- kank3 (KN motif and ankyrin repeat domains 3)
- kcnh6a (potassium voltage-gated channel subfamily H member 6a)
- kdr (kinase insert domain receptor (a type III receptor tyrosine kinase))
- kdrl (kinase insert domain receptor like)
- klf6a (KLF transcription factor 6a)
- krt8 (keratin 8)
- ldb3a (LIM domain binding 3a)
- lrrc39 (leucine rich repeat containing 39)
- ltbp3 (latent transforming growth factor beta binding protein 3)
- macf1a (microtubule actin crosslinking factor 1a)
- mcamb (melanoma cell adhesion molecule b)
- mef2ca (myocyte enhancer factor 2ca)
- mical2a (microtubule associated monooxygenase, calponin and LIM domain containing 2a)
- mmp14b (matrix metallopeptidase 14b (membrane-inserted))
- mmp2 (matrix metallopeptidase 2)
- msna (moesin a)
- msrb3 (methionine sulfoxide reductase B3)
- myh10 (myosin, heavy chain 10, non-muscle)
- myo18ab (myosin XVIIIA b)
- myo1cb (myosin Ic, paralog b)
- myo1ea (myosin IEa)
- net1 (neuroepithelial cell transforming 1)
- nkx2-5 (NK2 homeobox 5)
- notch1b (notch receptor 1b)
- nppa (natriuretic peptide A)
- nppb (natriuretic peptide B)
- pard6gb (par-6 family cell polarity regulator gamma b)
- pdgfrb (platelet-derived growth factor receptor, beta polypeptide)
- pgk1 (phosphoglycerate kinase 1)
- piezo1 (piezo type mechanosensitive ion channel component 1 (Er blood group))
- plod1a (procollagen-lysine, 2-oxoglutarate 5-dioxygenase 1a)
- popdc1 (popeye domain cAMP effector 1)
- popdc2 (popeye domain cAMP effector 2)
- ppp2r3a (protein phosphatase 2, regulatory subunit B'', alpha)
- rhoua (ras homolog family member Ua)
- rnf207b (ring finger protein 207b)
- rock2a (rho-associated, coiled-coil containing protein kinase 2a)
- smad1 (SMAD family member 1)
- socs3a (suppressor of cytokine signaling 3a)
- sox18 (SRY-box transcription factor 18)
- sox7 (SRY-box transcription factor 7)
- spry4 (sprouty homolog 4 (Drosophila))
- tbx20 (T-box transcription factor 20)
- tgfb2 (transforming growth factor, beta 2)
- tgfb3 (transforming growth factor, beta 3)
- tie1 (tyrosine kinase with immunoglobulin-like and EGF-like domains 1)
- tmem88a (transmembrane protein 88 a)
- tnfrsf1a (tumor necrosis factor receptor superfamily, member 1a)
- tnnt2a (troponin T type 2a (cardiac))
- tp53bp2a (tumor protein p53 binding protein, 2a)
- tpm4a (tropomyosin 4a)
- trim63a (tripartite motif containing 63a)
- trpv4 (transient receptor potential cation channel, subfamily V, member 4)
- vclb (vinculin b)
- vgll4b (vestigial-like family member 4b)
- wls (Wnt ligand secretion mediator)
- wwtr1 (WW domain containing transcription regulator 1)
- zeb1b (zinc finger E-box binding homeobox 1b)

Set: regulation of blood vessel remodeling (GO:0060312)
